# peptide amidation

Organism: Danio rerio
Source: Gene Ontology annotations
Aspect: biological process
Evidence codes: IEA electronic annotation

The posttranslational conversion of C-terminal glycine-extended peptides to C-terminal alpha-amidated peptides. Occurs to over half of all peptide hormones to give bioactive peptides. This is a two step process catalyzed by a peptidyl-glycine alpha-hydroxylating monooxygenase and a peptidyl-alpha-hydroxyglycine alpha-amidating lyase. In some organisms, this process is catalyzed by two separate enzymes, whereas in higher organisms, one polypeptide catalyzes both reactions.

Genes annotated directly (1):
- pam (peptidylglycine alpha-amidating monooxygenase): involved in, IEA

Identifier: GO:0001519
Parent terms: is a peptide modification
